Disease: syndromic X-linked intellectual disability Snyder type
Species: Danio rerio
Database: Alliance of Genome Resources disease annotations
Description: A syndromic X-linked intellectual disability characterized by mild to profound intellectual disability, facial asymmetry, marfanoid habitus, asthenic habitus, unsteady gait, thickened lower lip, nasal dysarthic speech, narrow or cleft palate, osteoporosis, kyphoscoliosis, long great toes, short stature, pectus carinatum, and myopia that has material basis in mutation in the SMS gene on chromosome Xp22.
Identifier: DOID:0060802
Synonyms: MRXSSR; SMS-related condition; SMS-related disorder; Snyder-Robinson mental retardation syndrome; Snyder-Robinson syndrome; spermine synthase deficiency
Parent terms: is a syndromic X-linked intellectual disability; is a X-linked recessive disease
Evidence codes: IEA electronic annotation

Associated genes (1):
- sms (spermine synthase): implicated via orthology, IEA based on SMS (Hsa), Sms (Dme)
